NR2F6 (nuclear receptor subfamily 2 group F member 6)
Homo sapiens, ChEA3 tissue library, innate immunity

Content: genes co-expressed with the factor in samples of this tissue

Co-expressed genes (300):
DEAF1, SAMD1, CTB-50L17.10, PELP1, PPP1R16A, SLC25A23, RNF187, NAT14, SRSF9, CBX8, BOK, PIK3R2, METRN, AGPAT1, B4GALT2, CNOT12, VASH1, SCRIB, ISYNA1, SPTAN1, LRFN3, BCR, LRRC45, XXYLT1, SEPTIN8,
FRMD4A, AKT1, EHMT2, RCC1L, PAQR4, PFKL, MTHFD1L, GLIS2, SMARCA4, EPN2, NAA40, UBTF, GPI, KCTD15, CABIN1, COL18A1, WFS1, DMPK, PPP1R26, SKI, GIT1, FBXL16, SERPINH1, VPS26B, CLSTN1,
ZMYND19, AJM1, ZNF362, TPM1, SLC33A2, BACE1, MTARC2, ZNF768, PKP4, P3H3, RAC3, JPT1, ABL1, EGLN3, STK11, TCF3, EVI5L, ADORA1, SOX12, ZNF48, SPRY4, YWHAH, PCBP4, PKM, TMEM130,
CHST10, C9orf40, ENO1, DMWD, SOX8, RNF40, GRIN2D, STK25, POLD1, KLHDC3, HNRNPUL2, GLT8D1, MYL6, CHPF, MAGED1, MRC2, NT5DC2, TMEM63C, GIPC1, DOCK1, PACS2, TNRC18, RAB15, DDX42, HDHD5,
DENND2B, ZCCHC24, ZBTB12, SFXN5, MAGED2, FKBP10, B4GAT1, PCGF2, VGLL4, RASSF7, CRLS1, PFKP, HDLBP, CTIF, ADCY6, LAPTM4B, ZHX3, PTMS, MATCAP1, TBC1D24, TRIM28, KIRREL1, CTPS2, ALKBH5, PPM1G,
MTA1, FAM234A, CDK2AP1, VCL, PAGR1, WNT5A, EFNB1, TSPAN7, ZMYM3, EEF1A2, NDN, MDFI, BLCAP, IGF2BP2, HMGB3, GALNT18, RCCD1, LSM14B, PCDHGC3, RAB11FIP3, AADAT, GSE1, MLEC, GNA11, PRDX2,
MAGEF1, ATP1B2, NPDC1, DTNA, GOLM1, NACC2, RABL6, ERCC2, DCTN1, NSMF, MEGF8, NUAK1, DOK4, PIP4K2B, EXTL1, CMTM4, ZNF512B, CTXN1, CIZ1, SIX5, FAM241B, PDAP1, HDAC2, ASB1, SLX4,
TTC3P1, SMO, GAPDH, PLCG1, SLC39A6, PTGES2, AGAP2, RAB40B, LGR4, MARCKSL1, USP5, FGFR1, KCTD2, EIF3CL, PSRC1, CRIPAK, ARHGAP35, UROS, SLC35E2B, PKD1, STARD7, EFEMP2, LONP1, GCSH, FOXE3,
PODXL2, ADGRL1, NDRG3, IFT140, DMTN, ASPNAT, RAI1, MAN1B1, KLHL25, RHOBTB3, PICK1, CARHSP1, ZSCAN18, FZD2, TEAD2, BRD3OS, GSN, ABCA3, PLEKHG5, ANP32B, CDR2L, STK36, COL27A1, OLFM2, BCL9,
GAREM2, CFAP298, GNAS, FRZB, EXD2, PXDN, NETO2, SEPTIN2, ANTXR1, GNL1, PPP1R9B, CERS1, TPM2, ZFYVE9, BRME1, SEPHS1, CAP2, CTNNBIP1, STC2, NAP1L1P3, CARD9, MEX3D, SUFU, RHOBTB1, FAM171A2,
GOLGA8A, MFAP2, SSRP1, SRPX2, UNC119B, SF3B2, ARL3, SOBP, SHROOM2, GTF3C1, GJA1, CMAS, DLG4, SPARC, SERBP1, ACTG1, MIR1199, PDXP, PLEKHA7, CHD4, MYORG, RTKN, PCDHGB4, PGK1, PIK3C2B,
PPFIA3, NYNRIN, NGRN, MAP4, IGFBP2, USP22, SMG6, FOXB1, PPP5C, LAMB1, ADD1, NLK, PTGFRN, KDM3B, LRFN1, MUM1, PCSK1N, ARVCF, SHPK, TUSC1, AC011043.1, FAM168A, UBE2E3, CALD1, NLGN2
